Organism: Homo sapiens
Source: Rat Genome Database disease ontology annotations
Evidence codes: IAGP association of genotype and phenotype

Genes annotated directly (1):
- PRKACA (protein kinase cAMP-activated catalytic subunit alpha): IAGP from OMIM; IAGP from ClinVar PMID:25741868; IAGP from ClinVar PMID:28492532

Disease: Cardioacrofacial Dysplasia 1
Identifier: DOID:9004765
Synonyms: CAFD1
Parent terms: is a Cardioacrofacial Dysplasia
